autosomal dominant nonsyndromic deafness 81
Homo sapiens, Alliance of Genome Resources disease annotations

An autosomal dominant nonsyndromic deafness that has material basis in heterozygous mutation in the ELMOD3 gene on chromosome 2p11.

Identifier: DOID:0070608
Synonyms: autosomal dominant deafness 81; DFNA81; HEARING LOSS, AUTOSOMAL DOMINANT 81
Parent terms: is a autosomal dominant nonsyndromic deafness
Evidence codes: IAGP association of genotype and phenotype

Associated genes (1):
- ELMOD3 (ELMO domain containing 3): implicated, IAGP
